Right atrial isomerism
Homo sapiens, Human Phenotype Ontology gene annotations

Right atrial isomerism is characterized by bilateral triangular, morphologically right atrial, appendages, both joining the atrial chamber along a broad front with internal terminal crest.

Identifier: HP:0011536
Parent terms: is a Abnormal atrial arrangement; is a Right isomerism

Genes with this phenotype in their diseases (4):
- DAND5 (DAN domain BMP antagonist family member 5): visceral heterotaxy 13 (OMIM:621079, 1/1)
- GDF1 (growth differentiation factor 1): right atrial isomerism (OMIM:208530)
- NODAL (nodal growth differentiation factor): heterotaxy, visceral, 5, autosomal (OMIM:270100, 1/14)
- ZIC3 (Zic family zinc finger 3): heterotaxy, visceral, 1, X-linked (OMIM:306955, 1/2)
